# DABIGATRAN

Organism: Homo sapiens
Source: Probes & Drugs

Targets (13):
- F10 (coagulation factor X): biochemical pActivity 5.42
- F2 (coagulation factor II, thrombin): inhibitor; biochemical pActivity 8.3; cellular pActivity 8.0; drug target
- HPN (hepsin): biochemical pActivity 6.08
- NQO2 (N-ribosyldihydronicotinamide:quinone dehydrogenase 2): biochemical pActivity 4.59
- PLAT (plasminogen activator, tissue type): biochemical pActivity 4.34
- PLG (plasminogen): biochemical pActivity 5.77
- PROC (protein C, inactivator of coagulation factors Va and VIIIa): biochemical pActivity 4.68
- PRSS1 (serine protease 1): biochemical pActivity 7.3
- PRSS2 (serine protease 2): biochemical pActivity 7.3
- PRSS3 (serine protease 3): biochemical pActivity 7.3
- SLC22A2 (solute carrier family 22 member 2): cellular pActivity 5.33
- SLC47A1 (solute carrier family 47 member 1): cellular pActivity 5.09
- SLC47A2 (solute carrier family 47 member 2): cellular pActivity 4.6
